# Malignant Neoplasms

Organism: Homo sapiens
Source: DisGeNET, curated associations
Class: Neoplastic Process

Associated genes (128):
- BRCA1 (BRCA1 DNA repair associated): score 0.60; CGI, CTD; 1 papers
- CDKN2A (cyclin dependent kinase inhibitor 2A): score 0.60; CGI, CTD; 2 papers
- CSF1R (colony stimulating factor 1 receptor): score 0.60; CGI, CTD; 1 papers
- KRAS (KRas proto-oncogene, GTPase): score 0.60; CGI, CTD; 2 papers
- MYC (MYC proto-oncogene, bHLH transcription factor): score 0.60; CGI, CTD; 1 papers
- KDM6A (lysine demethylase 6A): score 0.60; CGI, CTD; 1 papers
- NAT1 (N-acetyltransferase 1): score 0.40; CTD; 1 papers
- AHR (aryl hydrocarbon receptor): score 0.40; CTD; 1 papers
- AKT1 (AKT serine/threonine kinase 1): score 0.40; CGI; 0 papers
- AKT2 (AKT serine/threonine kinase 2): score 0.40; CGI; 0 papers
- APC (APC regulator of Wnt signaling pathway): score 0.40; CGI; 0 papers
- ATM (ATM serine/threonine kinase): score 0.40; CTD; 1 papers
- ATR (ATR checkpoint kinase): score 0.40; CGI; 0 papers
- CCND1 (cyclin D1): score 0.40; CGI; 0 papers
- BLM (BLM RecQ like helicase): score 0.40; CGI; 0 papers
- BRAF (B-Raf proto-oncogene, serine/threonine kinase): score 0.40; CGI; 0 papers
- CAT (catalase): score 0.40; CTD; 1 papers
- CCND2 (cyclin D2): score 0.40; CGI; 0 papers
- CCND3 (cyclin D3): score 0.40; CGI; 0 papers
- CCNE1 (cyclin E1): score 0.40; CGI; 0 papers
- CDK4 (cyclin dependent kinase 4): score 0.40; CGI; 0 papers
- CDK6 (cyclin dependent kinase 6): score 0.40; CGI; 0 papers
- CDKN1A (cyclin dependent kinase inhibitor 1A): score 0.40; CGI; 0 papers
- CDKN1B (cyclin dependent kinase inhibitor 1B): score 0.40; CGI; 0 papers
- CDKN2B (cyclin dependent kinase inhibitor 2B): score 0.40; CGI; 0 papers
- CDKN2C (cyclin dependent kinase inhibitor 2C): score 0.40; CGI; 0 papers
- CTNNB1 (catenin beta 1): score 0.40; CGI; 0 papers
- CUX1 (cut like homeobox 1): score 0.40; CGI; 0 papers
- NQO1 (NAD(P)H quinone dehydrogenase 1): score 0.40; CTD; 1 papers
- DPYD (dihydropyrimidine dehydrogenase): score 0.40; CGI; 0 papers
- E2F1 (E2F transcription factor 1): score 0.40; CTD; 1 papers
- EGFR (epidermal growth factor receptor): score 0.40; CGI; 0 papers
- EPHA2 (EPH receptor A2): score 0.40; CTD; 1 papers
- EPHA3 (EPH receptor A3): score 0.40; CGI; 0 papers
- ERBB2 (erb-b2 receptor tyrosine kinase 2): score 0.40; CGI; 0 papers
- ERBB3 (erb-b2 receptor tyrosine kinase 3): score 0.40; CGI; 0 papers
- ERCC1 (ERCC excision repair 1, endonuclease non-catalytic subunit): score 0.40; CTD; 1 papers
- ESR1 (estrogen receptor 1): score 0.40; CGI; 0 papers
- FASN (fatty acid synthase): score 0.40; CTD; 1 papers
- FGFR1 (fibroblast growth factor receptor 1): score 0.40; CGI; 0 papers
- MTOR (mechanistic target of rapamycin kinase): score 0.40; CGI; 0 papers
- G6PD (glucose-6-phosphate dehydrogenase): score 0.40; CGI; 0 papers
- GNAS (GNAS complex locus): score 0.40; CGI; 0 papers
- GPX3 (glutathione peroxidase 3): score 0.40; CTD; 1 papers
- GSTT1 (glutathione S-transferase theta 1): score 0.40; CTD; 1 papers
- HRAS (HRas proto-oncogene, GTPase): score 0.40; CGI; 0 papers
- HSF1 (heat shock transcription factor 1): score 0.40; CTD; 1 papers
- ID1 (inhibitor of DNA binding 1): score 0.40; CTD; 1 papers
- IL1B (interleukin 1 beta): score 0.40; CTD; 1 papers
- IL2 (interleukin 2): score 0.40; CTD; 1 papers
- IL18 (interleukin 18): score 0.40; CTD; 1 papers
- KDR (kinase insert domain receptor): score 0.40; CGI; 0 papers
- KIT (KIT proto-oncogene, receptor tyrosine kinase): score 0.40; CGI; 0 papers
- LCN2 (lipocalin 2): score 0.40; CTD; 1 papers
- MDM2 (MDM2 proto-oncogene): score 0.40; CGI; 0 papers
- MET (MET proto-oncogene, receptor tyrosine kinase): score 0.40; CGI; 0 papers
- MRE11 (MRE11 double strand break repair nuclease): score 0.40; UNIPROT; 0 papers
- MSH3 (mutS homolog 3): score 0.40; CGI; 0 papers
- NOS3 (nitric oxide synthase 3): score 0.40; CTD; 1 papers
- NOTCH1 (notch receptor 1): score 0.40; CGI; 0 papers
- NRAS (NRAS proto-oncogene, GTPase): score 0.40; CGI; 0 papers
- ABCB1 (ATP binding cassette subfamily B member 1): score 0.40; CTD; 1 papers
- PIK3CA (phosphatidylinositol-4,5-bisphosphate 3-kinase catalytic subunit alpha): score 0.40; CGI; 0 papers
- PIK3R1 (phosphoinositide-3-kinase regulatory subunit 1): score 0.40; CGI; 0 papers
- PPARA (peroxisome proliferator activated receptor alpha): score 0.40; CTD; 1 papers
- MAP2K1 (mitogen-activated protein kinase kinase 1): score 0.40; CGI; 0 papers
- PTEN (phosphatase and tensin homolog): score 0.40; CGI; 0 papers
- PTGS2 (prostaglandin-endoperoxide synthase 2): score 0.40; CTD; 1 papers
- RET (ret proto-oncogene): score 0.40; CGI; 0 papers
- SKP2 (S-phase kinase associated protein 2): score 0.40; CTD; 1 papers
- SLC5A5 (solute carrier family 5 member 5): score 0.40; CTD; 1 papers
- SOD2 (superoxide dismutase 2): score 0.40; CTD; 6 papers
- SST (somatostatin): score 0.40; CTD; 1 papers
- AURKA (aurora kinase A): score 0.40; CGI; 0 papers
- STK11 (serine/threonine kinase 11): score 0.40; CGI; 0 papers
- TERT (telomerase reverse transcriptase): score 0.40; CTD; 1 papers
- TOP1 (DNA topoisomerase I): score 0.40; CTD; 1 papers
- TP53 (tumor protein p53): score 0.40; CGI; 0 papers
- TPMT (thiopurine S-methyltransferase): score 0.40; CGI; 0 papers
- VDR (vitamin D receptor): score 0.40; CTD; 1 papers
- VEGFA (vascular endothelial growth factor A): score 0.40; CTD; 1 papers
- VHL (von Hippel-Lindau tumor suppressor): score 0.40; CGI; 0 papers
- TRPV1 (transient receptor potential cation channel subfamily V member 1): score 0.40; CTD; 1 papers
- WRN (WRN RecQ like helicase): score 0.40; CGI; 0 papers
- YY1 (YY1 transcription factor): score 0.40; CTD; 1 papers
- HMGA2 (high mobility group AT-hook 2): score 0.40; CTD; 1 papers
- ARID1A (AT-rich interaction domain 1A): score 0.40; CGI; 0 papers
- BAP1 (BRCA1 associated deubiquitinase 1): score 0.40; CGI; 0 papers
- TNFRSF10A (TNF receptor superfamily member 10a): score 0.40; CTD; 1 papers
- GPR55 (G protein-coupled receptor 55): score 0.40; CTD; 1 papers
- APOBEC3B (apolipoprotein B mRNA editing enzyme catalytic subunit 3B): score 0.40; CTD; 1 papers
- MSLN (mesothelin): score 0.40; CTD; 1 papers
- DLC1 (DLC1 Rho GTPase activating protein): score 0.40; CTD; 1 papers
- NT5C2 (5'-nucleotidase, cytosolic II): score 0.40; CGI; 0 papers
- DICER1 (dicer 1, ribonuclease III): score 0.40; CGI; 0 papers
- SF3B1 (splicing factor 3b subunit 1): score 0.40; CGI; 0 papers
- SETD2 (SET domain containing 2, histone lysine methyltransferase): score 0.40; CGI; 0 papers
- CD274 (CD274 molecule): score 0.40; CGI; 0 papers
- UGT1A1 (UDP glucuronosyltransferase family 1 member A1): score 0.40; CGI; 0 papers
- AKR1B10 (aldo-keto reductase family 1 member B10): score 0.40; CTD; 1 papers
- LIN28A (lin-28 RNA binding posttranscriptional regulator A): score 0.40; CTD; 1 papers
- APOBEC3A (apolipoprotein B mRNA editing enzyme catalytic subunit 3A): score 0.40; CTD; 1 papers
- LIN28B (lin-28 RNA binding posttranscriptional regulator B): score 0.40; CTD; 1 papers
- GSTO1 (glutathione S-transferase omega 1): score 0.39; CTD; 1 papers
- KCNH2 (potassium voltage-gated channel subfamily H member 2): score 0.38; CTD; 1 papers
- PLAUR (plasminogen activator, urokinase receptor): score 0.38; CTD; 1 papers
- SRF (serum response factor): score 0.38; CTD; 1 papers
- OCLN (occludin): score 0.38; CTD; 1 papers
- ATF2 (activating transcription factor 2): score 0.37; CTD; 1 papers
- PDIA3 (protein disulfide isomerase family A member 3): score 0.37; CTD; 1 papers
- MYOD1 (myogenic differentiation 1): score 0.37; CGI; 0 papers
- SUZ12 (SUZ12 polycomb repressive complex 2 subunit): score 0.36; CGI; 0 papers
- NACC1 (nucleus accumbens associated 1): score 0.35; CTD; 1 papers
- MIR129-2 (microRNA 129-2): score 0.35; CTD; 1 papers
- ENOX2 (ecto-NOX disulfide-thiol exchanger 2): score 0.34; CTD; 1 papers
- GLP1R (glucagon like peptide 1 receptor): score 0.33; CTD; 1 papers
- CITED2 (Cbp/p300 interacting transactivator with ED-rich tail 2): score 0.33; CTD; 1 papers
- BIRC6 (baculoviral IAP repeat containing 6): score 0.33; CTD; 1 papers
- CAPN1 (calpain 1): score 0.32; CTD; 1 papers
- LTF (lactotransferrin): score 0.32; CTD; 1 papers
- CRLF2 (cytokine receptor like factor 2): score 0.32; CGI; 0 papers
- ARHGAP45 (Rho GTPase activating protein 45): score 0.31; CTD; 1 papers
- SNORD50A (small nucleolar RNA, C/D box 50A): score 0.31; CTD; 1 papers
- SNORD50B (small nucleolar RNA, C/D box 50B): score 0.31; CTD; 1 papers
- DNAJC10 (DnaJ heat shock protein family (Hsp40) member C10): score 0.30; CTD; 1 papers
- WDR74 (WD repeat domain 74): score 0.30; CTD; 1 papers
- PLEKHS1 (pleckstrin homology domain containing S1): score 0.30; CTD; 1 papers
- DCUN1D3 (defective in cullin neddylation 1 domain containing 3): score 0.30; UNIPROT; 0 papers

UMLS: C0006826
